Organism: Homo sapiens
Source: Rat Genome Database disease ontology annotations
Evidence codes: IAGP association of genotype and phenotype

Genes annotated directly (1):
- KRT16 (keratin 16): IAGP from OMIM; IAGP from ClinVar PMID:22336941; IAGP from ClinVar PMID:24611874; 1 more

Disease: focal nonepidermolytic palmoplantar keratoderma 1
A focal nonepidermolytic palmoplantar keratoderma that has material basis in heterozygous mutation in the KRT16 gene on chromosome 17q21.2.
Identifier: DOID:0111709
Synonyms: FNEPPK1; PPKFNE
Parent terms: is a autosomal dominant disease; is a focal nonepidermolytic palmoplantar keratoderma
